NUP214
Homo sapiens, miEAA, miRTarBase mature

microRNAs (18):
hsa-let-7b-5p, hsa-miR-1236-3p, hsa-miR-133b, hsa-miR-149-5p, hsa-miR-15b-5p, hsa-miR-193b-3p, hsa-miR-20a-5p, hsa-miR-216b-5p, hsa-miR-218-5p, hsa-miR-22-3p, hsa-miR-328-3p, hsa-miR-331-3p, hsa-miR-520f-5p, hsa-miR-548c-3p, hsa-miR-618, hsa-miR-6515-3p, hsa-miR-6847-3p, hsa-miR-767-3p
